UM-UC-16
Homo sapiens, Enrichr library DepMap CRISPR GeneDependency CellLines 2023

Set type: genes whose CRISPR knockout reduces the fitness of a cancer cell line
Resource: https://depmap.org/

Genes (592):
ABCD3, ABHD11, ABHD13, ABHD15, ACD, ACTRT3, ADAT3, ADIRF, ADSS2, AKIRIN1, AKR1B15, ALG10B, ALKBH5, AMACR, ANKRD22, ANP32E, ANXA8L1, AP1G2, APH1A, ARHGAP11A, ARHGAP29, ARHGEF2, ARHGEF5, ARID2, ARL4D,
ARL6IP6, ARMC10, ARPC5, ARPP19, ASB6, ASCC3, ATMIN, ATP23, ATP5PO, ATXN7L3B, AVPR1A, AXDND1, B4GAT1, BARD1, BBLN, BHLHE41, BIRC6, BLTP2, BMF, BNIP3, BRD2, BRI3, BRMS1, BTG1, C11orf68,
C16orf86, C17orf58, C1orf122, C1orf52, C1orf53, C1orf56, C1orf74, C2orf68, C2orf69, C8orf33, CACNB3, CAMKMT, CAPRIN1, CASC3, CAST, CATSPER1, CCDC12, CCDC62, CCDC71L, CCDC78, CD276, CD302, CDC25A, CDK2AP2, CDK6,
CEBPD, CENPF, CENPX, CEP78, CEP97, CERS2, CGGBP1, CHCHD10, CHKA, CHMP1A, CIAO2A, CIMIP2A, CIRSR, CITED4, CIZ1, CKAP2L, CKS2, CLK2, CLTCL1, CMIP, CNIH2, CNIH4, CNOT11, CNOT9, CNTNAP3,
COA5, COASY, COG6, COMMD6, COMMD8, COMT, COMTD1, COPS9, COQ2, COQ5, COX11, COX8A, COXFA4, CPNE5, CPOX, CRK, CSKMT, CST3, CTAGE9, CTDNEP1, CUL2, CYB561D1, CZIB, DAXX, DBP,
DDN, DERA, DFFB, DHH, DHRS4, DIO2, DIP2B, DIPK1A, DKK1, DLX5, DLX6, DNAJA1, DNAJB12, DNM1, DPM2, DPM3, DPY30, DSCC1, DTD1, DTNBP1, DUXA, EBPL, ECHDC2, EEIG2, EFNA3,
EGR2, EIF3L, EIF4EBP1, EIF4EBP2, EIF4ENIF1, EMC4, EML6, ENDOG, ENKD1, ENSA, EPC2, EPM2AIP1, EPOP, ERAL1, ERICH6, EXT1, FADD, FAF2, FAM219A, FAM229A, FAM50A, FAM76B, FANCF, FBLIM1, FBXL14,
FBXL16, FBXL17, FBXL6, FBXO43, FDFT1, FGD6, FOXO3, GALNT4, GAN, GAS1, GCSH, GDAP1, GGNBP2, GGTLC1, GID4, GJC3, GLA, GLRX3, GLYATL3, GNAQ, GOLGA6B, GOT2, GPATCH1, GPR137C, GPX8,
GRHL2, GSTM3, GTF2A1L, H1-10, H1-2, H2AC21, H2AC7, H2AC8, H3C10, H3C11, H3C4, H4C16, HAGH, HAP1, HAPLN2, HCFC1R1, HEATR6, HELB, HEMK2, HES7, HEXIM1, HLA-C, HNRNPA1, HNRNPD, HOXA7,
HOXB9, HOXD11, HOXD13, HOXD9, HSF1, HUS1, ICAM5, ICE2, ID4, IER3, IFT70A, IGFBP1, IGFBP3, IGSF3, IL9R, INTS10, IP6K3, IPPK, IRF2BP2, IRS4, IRX3, IRX6, ISYNA1, ITGAV, ITM2B,
JMJD6, JUNB, KATNB1, KCNJ9, KCNK12, KIAA1143, KIF22, KIFBP, KLF16, KLF4, KLF5, KLHL11, KLLN, KMT5B, KPNA4, KRAS, KRTAP17-1, KRTAP4-3, KRTAP5-1, L3HYPDH, LAGE3, LAMTOR4, LANCL3, LARP1, LCE3A,
LCMT2, LEMD3, LIAS, LIN7C, LIN9, LLPH, LOXL4, LRCH3, LRRC37A3, LRRC73, LSM12, LSM14A, LST1, LTB4R, LTN1, LYRM2, MAIP1, MAP3K11, MAP4K4, MAP6, MAPK15, MARCHF9, MARK2, MAST2, MBLAC1,
MBTD1, MCCD1, MED19, MEN1, METTL15, METTL17, MGAT2, MIB1, MICOS13, MIEN1, MLXIPL, MMP28, MRM1, MRPL16, MRPL50, MT2A, MTIF2, MUS81, MXRA7, MYO9B, MZT2A, NAA30, NACA2, NAF1, NAMPT,
NASP, NDE1, NDUFAF2, NEK9, NEMF, NFATC2IP, NFKBIE, NINJ1, NIPA2, NIPSNAP3B, NISCH, NIT1, NME1, NME2, NOA1, NPB, NR6A1, NRAS, NSMCE4A, NUDT16L1, NUTM2A, NWD2, NXT1, OBSL1, ODF1,
OLFML3, OR2T2, OR4D2, OR4N2, OVGP1, P3H1, P3H4, PAQR6, PBRM1, PC, PCDHGC3, PCED1B, PCGF2, PCNX3, PDCD5, PDCD6, PDS5A, PEX11B, PFDN4, PGBDF, PIGH, PIGS, PIGY, PIK3CA, PLD6,
PLEKHM1, PLPBP, PNRC2, POFUT4, POLE3, POLE4, POLH, POM121, POU2F1, PPL, PPM1J, PPME1, PPP1R14A, PPP2R5B, PPP4R3A, PPP4R3B, PRDX4, PRDX5, PROCA1, PRPF39, PRR7, PRX, PSMD10, PTDSS1, PTGER3,
PTK2, PTMS, PTTG1, PYGL, PYURF, QRICH1, RAB11A, RAB6A, RABAC1, RANBP3, RAP2A, RAPGEF6, RASA4, RASGRP2, RASL10A, RBM10, RBM34, RBP3, RCC1L, RDH5, RDM1, REEP1, RELA, RERG, REST,
REX1BD, RFWD3, RGCC, RGP1, RHBDF1, RILP, RIN1, RMI2, RNF103, RNF135, RNF139, RNF168, RNF169, RNF181, RNF31, RPS6KA4, RRAGA, RRAGC, RSAD1, RSRC2, RTKN2, RTN3, RWDD3, S1PR3, SCAND1,
SCARF2, SCG5, SCYL1, SELENOH, SEPHS2, SEPTIN5, SERF2, SERINC4, SETD2, SETDB1, SETX, SGK1, SGPP1, SIKE1, SLC25A10, SLC25A28, SLC25A38, SLC25A41, SLC2A1, SLC33A1, SLC35B2, SLC35D2, SLC38A2, SLC39A10, SLC44A3,
SLC4A1AP, SLF2, SLFNL1, SLIRP, SMARCA4, SMARCD2, SMG8, SMIM7, SMS, SNAI2, SNAP29, SNRNP48, SNX18, SOS1, SOWAHC, SOX4, SOX9, SPAG5, SPCS1, SPINT1, SPTSSA, SRD5A3, SRSF9, SSBP3, SSR2,
STAMBP, STN1, STX10, SUCLG1, SUZ12, SVBP, SVIP, SYDE2, TACC3, TADA2A, TAF13, TBC1D10B, TBX3, TCEA1, TCERG1, TEAD3, TECR, TEDC2, TEKT4, TEN1, TESK1, TIMMDC1, TLCD1, TM2D2, TM7SF2,
TMBIM4, TMED5, TMEM167A, TMEM230, TMEM243, TMEM254, TMEM38A, TMEM97, TMX1, TNPO1, TNS2, TOR1AIP2, TOR2A, TOX4, TPH2, TPM4, TRAF4, TRIM45, TRIM61, TRIM9, TRIP13, TTC22, TTC39C, TUBA1A, TUBB4B,
TUBG2, TYRO3, UAP1, UBAP2, UBE2E3, UBE2S, UBE2V1, UCHL5, UFM1, UGCG, UPF3A, UQCC6, UQCRQ, USE1, VCL, VCPKMT, VGF, VMA21, VOPP1, WDR54, WDR83OS, WHAMM, XKR8, XTBD1, YAP1,
YPEL1, YWHAG, ZAR1, ZBTB12, ZFAND5, ZFC3H1, ZFP36L2, ZFPL1, ZNF143, ZNF322, ZNF414, ZNF511, ZNF593, ZNF91, ZNRD2, ZPBP2, ZSWIM7
